Disease: mucolipidosis III gamma
Species: Homo sapiens
Database: Rat Genome Database disease ontology annotations
Description: A mucolipidosis that is characterized by short stature, skeletal abnormalities, cardiomegaly, and developmental delay and that has material basis in homozygous or compound heterozygous mutation in the GNPTG gene, which encodes the gamma subunit of N-acetylglucosamine-1-phosphotransferase, on chromosome 16p13.
Identifier: DOID:0080678
Synonyms: GNPTG-MUCOLIPIDOSIS; ML IIIC; ML III gamma; mucolipidosis IIIC; mucolipidosis III, complementation group C; mucolipidosis III, Iranian variant form
Parent terms: is a autosomal recessive disease; is a mucolipidosis; is a glycoproteinosis
Evidence codes: EXP inferred from experiment; IAGP association of genotype and phenotype

Genes annotated directly (1):
- GNPTG (N-acetylglucosamine-1-phosphate transferase subunit gamma): EXP from CTD; IAGP from ClinVar; IAGP from OMIM; 13 more
